CP4-44 iModulon
Escherichia coli K-12 MG1655, iModulonDB, dataset precise815

Category: Prophage
Method: independent component analysis of an RNA expression compendium
Expression variance explained: 0.14%

Member genes:
- flu (b2000): CP4-44 prophage; self recognizing antigen 43 (Ag43) autotransporter [Cell wall/membrane/envelope biogenesis]
- yeeR (b2001): CP4-44 prophage; inner membrane protein YeeR [Post-translational modification, protein turnover,and chaperones]
- yeeS (b2002): CP4-44 prophage; RadC-like JAB domain-containing protein YeeS [Amino acid transport and metabolism]
- yeeT (b2003): CP4-44 prophage; DUF987 domain-containing protein YeeT [Function unknown]
